# FIGLA (folliculogenesis specific bHLH transcription factor)

Organism: Homo sapiens
Source: ChEA3, GTEx co-expression library
Content: the 300 genes whose expression follows the factor's most closely across GTEx samples

Co-expressed genes (300):
ZP4, NOBOX, DPPA3, NLRP5, PIWIL3, KCNQ1-AS1, CLEC4F, TBPL2, GNMT, BHLHA15, CTRL, CELA3B, CELA3A, CPA1, PRSS3, NLRP9, EEF1AKMT3, CPA2, SLC43A1, CEL, CPB1, PRSS1, PNLIPRP1, ENKD1, LINC01143,
KLK1, KIRREL2, ERO1B, SCTR, RBPJL, GP2, SNHG7, SERPINI2, PLA2G1B, CDRT15P3, ZNF496, CTRB1, LMF2, NAA16, NR5A2, ARPIN, PDX1, SYCN, LINC01829, INSR, CLPS, SPINK1, EEF1D, CENPC, SEL1L,
TECPR1, GAS1RR, AMY2B, TPST2, ZSCAN2, RHOXF1P1, FGF10-AS1, TTC17, LINC00339, GAS5, CELP, CFTR, PCMTD1, TMED11P, SIX5, PLEKHH3, SLC30A2, NLRP13, ZNF33B, NOP53, LINC01238, IL22RA1, PELI2, TMEM18, LINC01237,
AQP12B, RPL36AL, CELA2A, CTRB2, RBP1, MNX1-AS2, VPS51, SLC39A5, SSR2, ANXA4, GUCA1C, MTMR12, CTRC, GRPR, VPS54, LGR4, PSEN2, PSMD6, HOMER2, TMED6, ERP27, GPR150, INS, PRDX4, CELA2B,
TC2N, LHFPL5, WT1, EIF3G, MOB3C, IGBP1, SMC5, WT1-AS, SYTL4, PGM5P4-AS1, SLC16A12, CLPSL2, FBXW12, SRPRA, PPP2R2D, RPL35A, NSMCE4A, DPPA5, IMPDH2, VIPR2, PRDM5, SNHG8, REG1A, PDIA2, DHRS12,
SEC63, HYI, ACSM3, TRAF5, ALG5, SIDT2, TRPV6, SPSB4, PDCD4, UBE2Q2P1, FGFR1, XPNPEP1, GATAD1, EPB41L4B, PAFAH2, EIF3E, SENP7, EIF3F, DDX42, SLC38A5, EIF3D, HGSNAT, ABCA10, PNLIP, DTWD1,
CUZD1, USP36, NACC1, ERICH5, TAS2R41, AMY2A, GAS1, ATXN7, ANKRD62, GLP1R, MKNK1, RPL10, SHC2, RBMX, AQP8, AQP12A, ZNF98, FOXR1, MIR924HG, THAP12, EIF4EBP1, GRB10, TAF1D, NOSTRIN, TEAD2,
LINC01625, COMTD1, KIF26A, CTPS2, FLRT2, BOC, UBE2R2-AS1, SLC66A3, APPL1, SOX17, MEIS1, RPL14, MNX1, TMEM98, FGF12-AS2, RFC1, PTF1A, CCDC149, SND1, DIPK2B, GCG, PTGER4, BET1L, TMEM52, OR6T1,
CD34, KLF11, EIPR1, PABPC4, BMP15, ZFAND1, GTF2IRD2B, SLC25A36, DPH7, EIF2AK3, C1QTNF9, PKHD1, ZNF503, DAPK1, METAP1D, BNIP3, ARSL, FAM3B, ZNF662, PGAM1P5, SPCS3, CCDC50, AKR7A3, DM1-AS, CRACR2B,
ZNF704, RPL34, RPS16, WDR13, SLC37A3, TSHZ2, RPS13, DDA1, NFKBIL1, FAM174B, GPR119, FKBP11, OR6M1, SPAG4, LINC01942, IFRD1, PLXNA2, SLC33A1, PHETA2, SLC30A8, CDH23, USHBP1, TGIF2, RPL22, SAV1,
RNF186, SNTG2, POLR1D, RPL9, PLPP5, AASS, KCNJ8, BNC2, NPHS1, NPHP3, PKM, ABCA9, GPR161, GATM, PLEKHB2, ZNF706, ZNF354B, EVA1C, EEF1B2, KHNYN, FBXL8, PRSS16, GNG11, LINC00332, MTR,
RYK, PACSIN2, PEX6, ADCY4, SDK1, PGGHG, TMEM97, REG1B, CLPSL1, PBX1, DIO3OS, NOB1, RPS5, TDRD3, RPS9, EIF4E, THBS3, INIP, PM20D1, CIZ1, VLDLR, PCDHB3, RPS3A, ZAR1, ZNF300
